Organism: Bos taurus
Source: Gene Ontology annotations
Aspect: biological process
Evidence codes: IEA electronic annotation; ISA sequence alignment; ISS sequence or structural similarity

Genes annotated directly (3):
- SOD1 (superoxide dismutase 1): involved in, ISS
- A0AAF6ZA83: involved in, IEA
- KCNMA1 (potassium calcium-activated channel subfamily M alpha 1): involved in, ISA PMID:8973172

GO term: relaxation of vascular associated smooth muscle
A negative regulation of smooth muscle contraction resulting in relaxation of vascular smooth muscle. The relaxation is mediated by a decrease in the phosphorylation state of myosin light chain. This can be achieved by removal of calcium from the cytoplasm to the sarcoplasmic reticulum lumen through the action of Ca2+ ATPases leading to a decrease myosin light chain kinase activity, and through calcium-independent pathways leading to a increase in myosin light chain phosphatase activity.
Identifier: GO:0060087
Synonyms: relaxation of vascular smooth muscle; vascular smooth muscle relaxation
Parent terms: is a relaxation of smooth muscle; is a negative regulation of smooth muscle contraction; part of vasodilation
